Organism: Canis lupus familiaris
Source: Gene Ontology annotations
Aspect: biological process
Evidence codes: IEA electronic annotation

Genes annotated directly: involved in, IEA (5):
ADAMTS1, DOCK4, DOCK5, DOCK7, NR4A3

GO term: positive regulation of vascular associated smooth muscle cell migration
Any process that activates or increases the frequency, rate or extent of vascular associated smooth muscle cell migration.
Identifier: GO:1904754
Synonyms: positive regulation of vascular smooth muscle cell migration; up regulation of vascular associated smooth muscle cell migration; up regulation of vascular smooth muscle cell migration; up-regulation of vascular associated smooth muscle cell migration; up-regulation of vascular smooth muscle cell migration; upregulation of vascular associated smooth muscle cell migration
Parent terms: is a positive regulation of smooth muscle cell migration; is a regulation of vascular associated smooth muscle cell migration
Regulates: positively regulates vascular associated smooth muscle cell migration
